# Mitochondrial Outer Membrane (GO:0005741)

Organism: Homo sapiens
Source: Enrichr library GO Cellular Component 2026
Set type: genes annotated to a Gene Ontology cellular component
Resource: http://www.geneontology.org/

Genes (179):
ABCB6 ACACB ACSL1 ACSL3 ACSL4 AGK AGPAT4 AGPAT5 AIFM2 AMBRA1 ANGEL1 ARMC12 ATAD1 ATF2 BAD BAK1 BAX BBC3 BCL2 BCL2A1 BCL2L1 BCL2L10 BCL2L11 BCL2L2 BECN1
BID BMF BNIP1 BNIP3 BNIP3L BOK BPHL C11orf65 CASP8 CCDC127 CHDH CISD1 CISD2 COASY COX14 CPT1A CPT1B CYB5A CYB5B CYB5R3 CYP27B1 DAO DCAKD DELE1 DMPK
DNAJC11 DNM1L EXD2 FATE1 FBXL4 FIS1 FOXO3 FUNDC1 FUNDC2 GDAP1 GK2 GPAM GPAT2 GRK2 HADHB HAX1 HINT2 HK2 HMOX1 IFI27 IFI6 KMO KRAS LPIN1 LRRK2
MAOA MAOB MAPKAP1 MARCHF5 MAVS MCL1 MFF MFN1 MFN2 MGARP MGST3 MIEF1 MIEF2 MIMS2 MOAP1 MSTO1 MTARC1 MTARC2 MTCH2 MTERF3 MTX1 MTX2 MUL1 MYO19 MYOC
NEU4 NIPSNAP2 NLRX1 NME3 NME4 OPA1 PDE2A PGAM5 PGRMC1 PHB2 PIGBOS1 PINK1 PLD6 PMAIP1 PPP2R2B PPTC7 PRKN PRNP PTRH2 QTRT1 QTRT2 RAB11FIP5 RAB32 RAC2 RAF1
RHOD RHOT1 RHOT2 RMDN3 RPS27A RSAD2 RTN4IP1 SAMM50 SEPTIN4 SFXN2 SLC25A46 SLC25A47 SLC29A3 SLC44A1 SLC44A2 SLC8A3 SMIM26 SPART SPATA18 SPATA19 SPIRE1 STAR STARD7 STING1 STMP1
SYNJ2BP TIGAR TOMM20 TOMM22 TOMM34 TOMM40 TOMM5 TOMM6 TOMM7 TOMM70 TRABD TRAF3IP3 TSPO TSPO2 TUFM UBA52 UBB UBC UFL1 ULK1 USP30 VAT1 VDAC1 VDAC2 VDAC3
VPS13A VPS13C VPS13D ZNFX1
